microRNA set: regulation of lateral mesodermal cell fate specification
Species: Homo sapiens
Database: miEAA, miRPathDB GO Biological process mature

microRNAs (1):
- hsa-miR-573
